Cell type: Early T cell progenitor (ETP), Thymus
Species: Homo sapiens
Database: CellMarker 2.0
Papers: Integrated scRNA-Seq Identifies Human Postnatal Thymus Seeding Progenitors and Regulatory Dynamics of Differentiating Immature Thymocytes. Immunity 2020 (PMID 32304633)
Tissue: Thymus
Condition: normal

Marker genes (3):
- CD34 (CD34 molecule): experiment (PMID 32304633)
- CD7 (CD7 molecule): experiment (PMID 32304633)
- LYL1 (LYL1 basic helix-loop-helix family member): experiment (PMID 32304633)
